# epithelial cell morphogenesis

Organism: Homo sapiens
Source: Gene Ontology annotations
Aspect: biological process
Evidence codes: IBA biological aspect of ancestor; IDA direct assay; IEA electronic annotation; IMP mutant phenotype; ISS sequence or structural similarity

The change in form that occurs when an epithelial cell progresses from its initial formation to its mature state.

Genes annotated directly (6):
- GRHL2 (grainyhead like transcription factor 2): involved in, IMP PMID:25152456; ISS; IEA
- PKHD1 (PKHD1 ciliary IPT domain containing fibrocystin/polyductin): involved in, ISS
- POF1B (POF1B actin binding protein): involved in, IMP PMID:21940798; IBA
- SIPA1L3 (signal induced proliferation associated 1 like 3): involved in, IDA PMID:26231217; IBA; IEA
- SPINT2 (serine peptidase inhibitor, Kunitz type 2): involved in, IBA
- VSIG1 (V-set and immunoglobulin domain containing 1): involved in, IEA

Genes annotated directly: involved in, ISS; IEA (6):
- CLDN3 (claudin 3)
- RAB25 (RAB25, member RAS oncogene family)
- RILPL2 (Rab interacting lysosomal protein like 2)
- ADAM7 (ADAM metallopeptidase domain 7)
- DACT2 (dishevelled binding antagonist of beta catenin 2)
- RILPL1 (Rab interacting lysosomal protein like 1)

Further genes annotated to more specific terms (8):
- AMOTL2 (angiomotin like 2)
- CCDC88C (coiled-coil and HOOK domain protein 88C)
- CDH5 (cadherin 5)
- COL18A1 (collagen type XVIII alpha 1 chain)
- LUZP1 (leucine zipper protein 1)
- MAGI1 (membrane associated guanylate kinase, WW and PDZ domain containing 1)
- MET (MET proto-oncogene, receptor tyrosine kinase)
- STC1 (stanniocalcin 1)

Identifier: GO:0003382
Parent terms: is a cell morphogenesis; part of epithelial cell development
Child terms with annotated genes: endothelial cell morphogenesis (6); apical constriction (2)
